Compounds and their targets, Probes & Drugs
Organism: Homo sapiens

nastorazepide: CCKBR (modulator, antagonist; biochemical pActivity 9.3)
OK2: CCN2 (biochemical pActivity 5.51)
CIRc-014: CCNA1 (binding agent; biochemical pActivity 7.3); CCNB1 (binding agent; biochemical pActivity 7.7)
PD242077: CCNA1 (biochemical pActivity 5.82); CCNA2 (biochemical pActivity 5.82); CDK2 (biochemical pActivity 5.82)
PD004712: CCNA1 (biochemical pActivity 6.07); CCNA2 (biochemical pActivity 6.07); CDK2 (biochemical pActivity 6.07)
PD007791: CCNA1 (biochemical pActivity 6.54); CCNA2 (biochemical pActivity 6.54); CDK2 (biochemical pActivity 6.54)
PD134370: CCNA1 (biochemical pActivity 8.35); CDK2 (biochemical pActivity 8.35); FLT3 (biochemical pActivity 9.78)
PD004776: CCNA1 (biochemical pActivity 9.52); CCNA2 (biochemical pActivity 9.52); CDK2 (biochemical pActivity 9.52)
RESCOVITINE: CCNA1 (cellular pActivity 6.3); CCNA2 (cellular pActivity 6.3); CDK2 (cellular pActivity 6.3)
PD129752: CCNA2 (biochemical pActivity 5.66); CDK2 (biochemical pActivity 5.66)
CDK9 inhibitor HH1: CCNA2 (biochemical pActivity 5.7); CDK2 (biochemical pActivity 5.7)
PD004707: CCNA2 (biochemical pActivity 7.36); CDK2 (biochemical pActivity 7.36)
CID-078: CCNB1 (binding agent); CCNA1 (binding agent)
PD136247: CCNB1 (biochemical pActivity 5.6); CDK1 (biochemical pActivity 5.6); NEK2 (covalent; biochemical pActivity 6.89)
PD129637: CCNB1 (biochemical pActivity 6.05); CDK1 (biochemical pActivity 6.05); CDK2 (biochemical pActivity 6.4)
CDK1/Cyc B-IN-1: CCNB1 (biochemical pActivity 7.01); CDK1 (biochemical pActivity 7.01)
PD082706: CCNB1 (biochemical pActivity 7.05); CDK1 (biochemical pActivity 7.05); AURKA (biochemical pActivity 8.3)
PMID21627121C2: CCNB1 (biochemical pActivity 8.0); CDK1 (biochemical pActivity 8.0); NEK2 (inhibitor; covalent; biochemical pActivity 8.22)
BI-1374: CCNC (biochemical pActivity 6.17); CDK8 (biochemical pActivity 6.17)
PD049839: CCNC (biochemical pActivity 7.76); CDK8 (biochemical pActivity 7.76)
PD128635: CCNC (biochemical pActivity 8.38); CDK8 (biochemical pActivity 8.38)
CDK8-IN-1: CCNC (biochemical pActivity 8.52); CDK8 (biochemical pActivity 8.52)
CDK8-IN-4: CCNC (biochemical pActivity 9.4); CDK8 (biochemical pActivity 9.4)
(E)-2-Hydroxycinnamaldehyde: CCND1 (biochemical pActivity 4.46); CDK4 (biochemical pActivity 4.46)
RO0506220-000: CCND1 (biochemical pActivity 4.7); CDK4 (biochemical pActivity 4.7)
Indole-based analog 12: CCND1 (biochemical pActivity 5.0); CDK4 (biochemical pActivity 5.0)
CA224: CCND1 (biochemical pActivity 5.21; cellular pActivity 5.22); CDK4 (biochemical pActivity 5.21; cellular pActivity 5.22)
NSC680434: CCND1 (biochemical pActivity 5.51); CDK4 (biochemical pActivity 5.51)
CDK4/6-IN-9: CCND1 (biochemical pActivity 6.04); CDK6 (biochemical pActivity 6.04)
PD083710: CCND1 (biochemical pActivity 6.2); CDK4 (biochemical pActivity 6.2)
PD084131: CCND1 (biochemical pActivity 6.29); CDK4 (biochemical pActivity 6.29)
FLAVOPYRIDOL: CCND1 (biochemical pActivity 7.0); CDK4 (biochemical pActivity 7.0)
PD081057: CCND1 (biochemical pActivity 8.1); CDK4 (biochemical pActivity 8.1)
Eciruciclib: CCND1 (biochemical pActivity 8.74); CDK6 (biochemical pActivity 8.74); CDK4 (biochemical pActivity 9.08)
PD186737: CCND1 (cellular pActivity 4.8); CDK4 (cellular pActivity 4.8)
PD082033: CCND1 (cellular pActivity 7.1); CDK4 (cellular pActivity 7.1)
PD084595: CCND1 (cellular pActivity 7.39); CDK4 (cellular pActivity 7.39)
PD081959: CCND1 (cellular pActivity 7.43); CDK4 (cellular pActivity 7.43)
PD084603: CCND1 (cellular pActivity 7.57); CDK4 (cellular pActivity 7.57)
BRICICLIB: CCND1 (inhibitor; drug target)
